regulation of amyloid fibril formation (GO:1905906)
Mus musculus, miEAA, GO Annotations indirect mature

microRNAs (23):
mmu-miR-130a-3p, mmu-miR-200b-3p, mmu-miR-301a-3p, mmu-miR-669c-3p, mmu-miR-672-3p, mmu-miR-17-5p, mmu-miR-301b-3p, mmu-miR-466f-3p, mmu-miR-19b-3p, mmu-miR-148a-3p, mmu-miR-152-3p, mmu-miR-106a-5p, mmu-miR-16-5p, mmu-miR-135a-5p, mmu-miR-148b-3p, mmu-miR-19a-3p, mmu-miR-20a-5p, mmu-miR-541-5p, mmu-miR-128-3p, mmu-miR-15a-5p, mmu-miR-466q, mmu-miR-467f, mmu-miR-130b-3p
